# KSR2

Organism: Homo sapiens
Source: Harmonizome dataset Pathway Commons Protein-Protein Interactions
Set type: interacting protein
Association: protein-protein associations from low-throughput or high-throughput protein-protein interaction data
Measurement: association by data aggregation

kinase suppressor of ras 2.  (NCBI Entrez Gene Database, 283455)

Genes (13):
- BRAF (B-Raf proto-oncogene, serine/threonine kinase)
- CDC37 (cell division cycle 37, HSP90 cochaperone)
- COPS6 (COP9 signalosome subunit 6)
- FKBP5 (FKBP prolyl isomerase 5)
- FKBP6 (FKBP prolyl isomerase family member 6 (inactive))
- HSP90AA1 (heat shock protein 90 alpha family class A member 1)
- HSP90AB1 (heat shock protein 90 alpha family class B member 1)
- MAP2K1 (mitogen-activated protein kinase kinase 1)
- MAP3K8 (mitogen-activated protein kinase kinase kinase 8)
- MAPK1 (mitogen-activated protein kinase 1)
- MAPK3 (mitogen-activated protein kinase 3)
- RAF1 (Raf-1 proto-oncogene, serine/threonine kinase)
- UBC (ubiquitin C)

Link: http://www.ncbi.nlm.nih.gov/gene/283455
